microRNA: hsa-miR-154-5p
Species: Homo sapiens
Database: ENCORI (starBase), predicted sites supported by Argonaute CLIP-seq

Targets (1034):
AAGAB AAK1 ABCF2 ABHD14B ABI2 ABLIM1 AC004832.3 AC008575.1 AC012213.5 AC087721.2 AC093525.2 AC132217.2 AC244197.3 ACADM ACBD5 ACOT7 ACSL3 ACVR1 ACVR2A ACVR2B ADAM9 ADAMTS1 ADAMTS12 ADD3 ADNP
AFAP1 AFF1 AFF4 AGFG2 AGPAT3 AGPAT5 AGPS AHNAK AKAP11 AKAP12 AKAP8 AKT1 ALDH1A2 ALG8 AMOTL1 ANGEL2 ANK3 ANKIB1 ANKLE2 ANKRD17 ANKRD52 ANKS6 ANP32A ANTXR1 AP1G1
AP1S1 AP5M1 APBB2 APH1A APLP2 APOBEC3C APPL1 ARF3 ARFGEF2 ARG1 ARHGAP42 ARHGAP5 ARHGEF2 ARHGEF26 ARID1A ARID5B ARK2N ARL2BP ARL5B ARL6IP5 ARL8A ARL8B ARMCX6 ARPC4 ARRDC4
ARSB ASAH1 ASAP2 ASCC3 ASIC1 ATG2B ATL3 ATP5MF ATP5MK ATP6V0C ATP6V0E1 ATP6V1G1 ATRX ATXN1 AURKA AZIN1 BAZ1A BAZ1B BCAM BCAS1 BCCIP BCL10 BCL11A BCL2L11 BCL2L13
BCL9L BCLAF1 BET1L BIRC2 BLOC1S6 BMI1 BMPR2 BNIP2 BNIP3L BRMS1L BSDC1 BTBD3 BTG1 BTNL9 C1orf198 C1QTNF6 CAAP1 CACNB4 CACNG7 CACUL1 CADM3 CALCOCO2 CALU CAMK2D CAMKK2
CAMSAP2 CANT1 CAPNS1 CAPRIN1 CAPZA1 CARD8 CAST CAV1 CAVIN2 CBL CBR4 CBX4 CBX6 CCDC47 CCDC68 CCDC92 CCDC93 CCND1 CCND2 CCNE2 CD2AP CD34 CD44 CD46 CD59
CDC40 CDC50A CDH5 CDK6 CDKN1B CDV3 CEBPA CEBPG CELSR2 CENPQ CEP112 CEP170B CEP350 CEP95 CERS2 CFAP45 CFL2 CHD7 CHEK1 CHL1 CHML CHRAC1 CHSY1 CHTF8 CIC
CKAP4 CLASP2 CLCN3 CLCN5 CLDN12 CLDND1 CLIC4 CLNS1A CLP1 CLTC CNOT10 CNOT4 CNP CNTF COA5 COMT COPS2 COPS7B COQ9 CORO1C CPA4 CPD CPEB2 CPEB3 CPNE3
CPNE8 CRKL CSNK1A1 CSNK1G3 CTDSPL2 CTNNB1 CTPS2 CTSB CUL1 CUL2 CUTC CXCL8 CYRIB CYTH1 DAD1 DARS1 DAZAP2 DCAF1 DCAF6 DCAKD DCN DCP2 DCTN4 DCUN1D4 DERPC
DLGAP1 DMXL1 DNAJC16 DNAJC24 DNAJC27 DNAJC30 DOCK1 DOP1B DPPA4 DPY19L3 DRC8 DTL DTNA DUSP6 DVL3 DYRK1A DYRK2 E2F5 E2F7 ECE1 EEA1 EEF1E1 EFCAB14 EGR1 EIF1AD
EIF2AK4 EIF4A1 ELK3 ELL2 ELP5 EMC2 ENPP5 EPB41L3 EPHA4 EPHA7 EPN2 ERC1 ERP29 ESYT1 ETF1 ETFDH ETNK1 ETS1 ETV5 F2R FADS2 FAF2 FAM107B FAM120A FAM171B
FAM199X FAM76B FAM8A1 FAM91A1 FANCF FBN2 FBXL16 FBXO34 FBXO45 FBXO46 FBXW11 FERMT2 FGFR1OP2 FHL2 FKBP1B FLAD1 FLCN FMOD FNDC3A FNDC3B FNIP1 FOXG1 FOXN3 FOXO3 FOXP2
FOXRED2 FRS2 FRYL FUBP1 FUS FUT4 FXR1 FYTTD1 FZD10 FZD3 FZD5 FZD7 GABARAPL1 GABRG2 GALNT1 GALNT7 GATAD2B GDAP1 GDPD1 GEMIN2 GGA3 GID8 GK5 GLIPR1 GLO1
GLT8D1 GLTP GMFB GNA12 GNAI2 GNAO1 GNB1 GNB4 GNS GOLGA1 GOLM2 GOPC GOSR1 GPM6B GPR180 GPR21 GPRC5B GPRIN3 GPSM2 GRPEL2 GSE1 GTF2E2 GUCA1B GUF1 GXYLT1
GYS1 H1-0 H2AZ2 H2BC21 HBS1L HCFC2 HDHD5 HDIP1 HEBP1 HEG1 HELZ HIF1AN HINT3 HIVEP2 HMGA2 HMGB1 HMGXB3 HNRNPA0 HNRNPC HNRNPH1 HNRNPK HNRNPL HNRNPR HNRNPUL1 HP1BP3
HS2ST1 HS6ST2 HSF2 HSPA12A HYCC1 IARS1 ICMT IDS IFRD1 IGF1R IGF2 IGF2BP3 IKZF2 IL1RAP INPP5A INPP5F INTS2 IPO5 IPO8 IPO9 IQSEC1 IREB2 IRF2BP2 ISCU ITCH
ITGA6 ITGB3 ITM2A JAG2 JAM3 JCAD JPT1 JPT2 JUN KANSL2 KAT6A KAT7 KBTBD2 KCTD10 KCTD2 KCTD3 KDELR2 KHNYN KIAA1191 KIF1B KIF3A KIF3C KIF4A KIF5B KLC2
KLF12 KLHDC10 KLHL15 KLHL28 KLHL31 KLHL5 KPNA4 KPNA6 KPNB1 LAMA4 LAMP2 LAMTOR1 LANCL1 LAPTM4B LARP1 LBR LDLRAD3 LEMD3 LEPROT LIFR LIG4 LIMD2 LIN54 LIN7C LINGO1
LMAN1 LMNB1 LMTK2 LPP LRRC57 LRRC58 LRRC8B LRRFIP1 LSM12 LTBP1 LYRM2 LYSMD3 LYVE1 MACROH2A1 MAGT1 MAL2 MAP1B MAP2 MAP2K1 MAP3K2 MAP3K21 MAP3K9 MAP4 MAP4K3 MAP4K4
MAPK8IP3 MAPRE2 MARCHF7 MARK3 MASTL MATR3 MCFD2 MCL1 MECP2 MED1 MED13 MED20 MED6 MED9 MEF2C MESD METAP2 METTL16 MFF MFSD2B MFSD6 MGA MIB1 MIDEAS MIER3
MIGA1 MINDY2 MKLN1 MKRN2 MLEC MMD MMP1 MMP14 MMP16 MMS22L MOB1A MOSPD2 MPEG1 MPP7 MPZL2 MRFAP1 MRGBP MRI1 MRPS35 MRRF MRS2 MS4A1 MSANTD4 MTDH MTHFD2
MTPAP MTURN MTUS1 MYO10 MYO1C MYO5A MYO9B MYOF MYZAP NAA50 NAMPT NAP1L1 NAP1L4 NAV1 NBR1 NCBP2 NCEH1 NCLN NCOA4 NCR3LG1 NDRG1 NDUFA5 NDUFS1 NECTIN2 NEDD4
NEK6 NEK7 NEK9 NES NETO2 NEXMIF NFAT5 NFIC NHLRC3 NIN NKAPD1 NME4 NOLC1 NPEPPS NPTN NR2C2 NR2F6 NR3C1 NR4A2 NR6A1 NRBF2 NRCAM NT5E NUCKS1 NUDCD1
NUFIP2 NUP58 NUSAP1 OAS2 OGA OGT OLFM1 OLIG1 ONECUT2 OPA3 ORAI2 OSBPL1A OSBPL8 OSBPL9 OTUD7B OXSR1 PALM2AKAP2 PALS1 PAPOLG PAPPA PARD6B PBRM1 PCDH1 PCDH7 PCDHGA1
PCDHGA10 PCDHGA11 PCDHGA12 PCDHGA2 PCDHGA3 PCDHGA4 PCDHGA5 PCDHGA6 PCDHGA7 PCDHGA8 PCDHGA9 PCDHGB1 PCDHGB2 PCDHGB3 PCDHGB4 PCDHGB5 PCDHGB6 PCDHGB7 PCDHGC3 PCDHGC4 PCDHGC5 PCGF5 PCLO PCMTD1 PCNA
PDCD11 PDCD4 PDCD6IP PDCD7 PDCL PDGFB PDGFC PDHX PDK1 PDLIM5 PDP1 PDPR PDXK PEA15 PEAK1 PEDS1 PEG10 PEG3 PFAS PHB2 PHC1 PHC2 PHF6 PHLDA1 PHLPP2
PICALM PIK3C2A PIK3CG PIK3R1 PIM1 PIP4K2A PITPNB PJA2 PKMYT1 PKP4 PLA2G12A PLAGL2 PLEC PLEKHG1 PLS3 PNMA2 PNRC2 PODXL POGK POGLUT2 POLE3 POLR1G POLR2D POLR3D POLR3F
POLR3G POPDC1 PPARA PPFIBP1 PPIL2 PPM1A PPM1B PPM1F PPP1CC PPP1R15B PPP1R8 PPP1R9B PPP2CA PPP2R3A PPP2R5A PPP4R3A PREP PREPL PREX1 PRKAA2 PRKAB2 PRKACB PRKCA PRKD3 PROSER3
PRP4K PRPF38A PRXL2C PSAP PSD3 PSKH1 PSMC2 PTBP3 PTCH1 PTGES3 PTGR3 PTMS PTPN1 PTPN13 PTPRD PTPRJ PTTG1IP PURA PUS1 PXDN QKI RAB10 RAB14 RAB22A RAB23
RAB33B RAB3D RAB3GAP1 RAB3GAP2 RAB5B RAB7A RABEP1 RAI14 RANBP6 RAP2A RAP2C RAPGEF1 RAPGEF2 RAPH1 RBBP9 RBCK1 RBM23 RBM33 RBM7 RCAN1 RCC2 RCOR1 RDX REEP5 RELCH
RETREG2 RGS3 RHBDF1 RHOB RHOBTB3 RHOG RHOJ RICTOR RIT1 RLIG1 RMDN3 RNF11 RNF111 RNF114 RNF125 RNF126 RNF138 RNF141 RNF19A RNF213 RNF217 RNF40 RNF6 ROBO1 RPL27A
RPL7L1 RPS6KA5 RRAGB RREB1 RSF1 RSL1D1 RSRC2 RTCB RTL6 RTN3 RUNX2 RYBP S100A16 SACM1L SAMD9L SCARB2 SCYL2 SDCBP SEC14L2 SEC24D SEC61A1 SEH1L SEMA3C SEPTIN10 SEPTIN2
SEPTIN3 SERINC1 SERTAD2 SETD7 SETX SF3B1 SFXN3 SGMS1 SGPL1 SH2B3 SH3BGRL3 SH3BP4 SH3BP5L SH3GLB1 SIK1 SIK3 SIRT1 SLAIN2 SLC12A5 SLC16A1 SLC17A5 SLC25A24 SLC25A25 SLC25A28 SLC25A32
SLC2A3 SLC35F2 SLC37A4 SLC38A1 SLC38A2 SLC39A14 SLC41A1 SLC4A4 SLC5A3 SLC6A8 SLC7A14 SLC7A5 SLITRK4 SLTM SMAD4 SMAD5 SMARCC1 SMCHD1 SMG1 SMIM13 SMNDC1 SMOC1 SNRK SNTB2 SNX13
SNX24 SNX27 SOCS5 SOCS6 SOS1 SOS2 SOX4 SP3 SPDL1 SPTAN1 SPTLC1 SPTSSA SPTY2D1 SRC SREK1IP1 SRF SRP19 SRPK1 SRSF10 SRSF2 SRSF4 SRSF7 SSR1 SSR3 STAG2
STARD7 STAT3 STC1 STK38L STX6 STXBP4 STYX SUSD5 SUV39H1 SYNJ1 TACC1 TADA1 TAF1D TAOK1 TBC1D9 TBL1X TBL1XR1 TCEAL3 TCEAL5 TCEAL9 TCF12 TCF4 TEAD1 TENT5A TET3
TEX19 TFPI TFRC THRB THUMPD1 TIA1 TJAP1 TLCD4 TMBIM1 TMEM106B TMEM144 TMEM184B TMEM245 TMEM47 TMEM64 TMPO TMTC3 TNFAIP3 TNFSF10 TNKS TOMM20 TOR1B TP53RK TPM4 TPX2
TRAF6 TRAK2 TRAM1 TRAM2 TRAPPC2 TRIB1 TRIM25 TRIM36 TRIP10 TSNAX TTL TTLL7 TTYH3 TUBGCP3 TULP4 TUSC2 TXNIP UBE2D1 UBE2D2 UBE2D3 UBE2G1 UBE2H UBE2N UBE3A UBQLN1
UBTD2 UHMK1 UMAD1 UNC5B UQCR11 URB2 USO1 USP15 USP22 USP31 USP33 USP37 USP45 UTRN UTY VAMP3 VCP VCPIP1 VEZF1 VGLL3 VKORC1L1 VMA21 VPS13A VPS37A VPS37C
VPS4B WAC WAPL WASHC4 WDFY3 WDR3 WDR89 WNT5A WWC3 XIAP XPO4 XYLB YES1 YME1L1 YTHDF3 ZBTB18 ZBTB34 ZBTB38 ZBTB39 ZBTB4 ZC3H15 ZCCHC2 ZDHHC20 ZDHHC3 ZEB1
ZFAND3 ZFHX4 ZIC5 ZMIZ1 ZMYM1 ZMYND11 ZNF10 ZNF106 ZNF107 ZNF117 ZNF12 ZNF189 ZNF207 ZNF260 ZNF267 ZNF292 ZNF320 ZNF322 ZNF346 ZNF37A ZNF382 ZNF451 ZNF501 ZNF521 ZNF592
ZNF605 ZNF621 ZNF626 ZNF766 ZNF90 ZNFX1 ZSCAN32 ZXDA ZXDB
